Organism: Xenopus laevis
Source: Gene Ontology annotations
Aspect: biological process
Evidence codes: ISS sequence or structural similarity

Genes annotated directly (2):
- tpr.S (translocated promoter region, nuclear basket protein S homeolog): acts upstream of or within, ISS
- alyref.L (Aly/REF export factor L homeolog): acts upstream of or within, ISS

Further genes annotated to more specific terms (19):
eif4e1b.S, eny2.L, eny2.S, fmr1.L, fmr1.S, fyttd1.S, ncbp1.L, ncbp1.S, ncbp2.L, nup214.L, nxf1.L, nxf1.S, phax.L, phax.S, sem1.S, thoc2.L, thoc2.S, thoc3.L, xpot.S

GO term: RNA export from nucleus
The directed movement of RNA from the nucleus to the cytoplasm.
Identifier: GO:0006405
Synonyms: RNA export from cell nucleus; RNA export out of nucleus; RNA transport from nucleus to cytoplasm; RNA-nucleus export
Parent terms: is a RNA transport; is a nuclear export
Child terms with annotated genes: mRNA export from nucleus (16); snRNA export from nucleus (3); tRNA export from nucleus (1)
